crypt of Lieberkuhn of jejunum
Mus musculus, Alliance of Genome Resources curated wild-type expression

Identifier: EMAPA:37840
Parent terms: is a small intestine crypt of lieberkuhn; part of jejunum
Aspect: anatomical structure

Genes expressed here (5):
- Msi1 (musashi RNA-binding protein 1): (TS28, immunohistochemistry) PMID:16909126
- Pcna (proliferating cell nuclear antigen): (TS28, immunohistochemistry) PMID:16909126
- Defa1 (defensin, alpha 1): (TS28, RNA in situ) PMID:7579699
- Mmp7 (matrix metallopeptidase 7): (TS28, RNA in situ) PMID:7579699
- Mki67 (antigen identified by monoclonal antibody Ki 67): (TS28, immunohistochemistry) PMID:16909126
